Organism: Xenopus laevis
Source: Alliance of Genome Resources disease annotations
Evidence codes: IEA electronic annotation

Associated genes (2):
- mypn.L (myopalladin L homeolog): implicated via orthology, IEA based on MYPN (Hsa)
- mypn.S (myopalladin S homeolog): implicated via orthology, IEA based on MYPN (Hsa)

Disease: dilated cardiomyopathy 1KK
A dilated cardiomyopathy that has material basis in mutation in the MYPN gene on chromosome 10q21.
Identifier: DOID:0110445
Synonyms: CMD1KK
Parent terms: is a autosomal dominant disease; is a dilated cardiomyopathy
